UBOX5 (Homo sapiens): relations recorded in curated interaction databases

UBOX5 interacts with ATXN1 (IntAct) [PMID 32814053]; CUL3 (BioGRID) [PMID 35563538]; EMILIN1 (BioGRID) [PMID 33961781]; HMGCS1 (BioGRID) [PMID 19953087]; HSPA2 (BioGRID) [PMID 33961781]; MLH1 (IntAct/BioGRID/HPRD) [PMID 16189514, 27229929, 29892012, 31515488, 32296183]; NEDD4 (BioGRID) [PMID 19953087]; TARDBP (IntAct) [PMID 32814053]; TRAF6 (IntAct/BioGRID) [PMID 22493164]; TRAIP (IntAct/BioGRID) [PMID 22493164]; TRIM23 (IntAct/BioGRID) [PMID 22493164]; UBE2D1 (IntAct/BioGRID/HPRD) [PMID 11274149, 19549727]; UBE2D2 (IntAct/BioGRID) [PMID 19549727]; UBE2D3 (IntAct/BioGRID) [PMID 11435423, 19549727]; UBE2D4 (IntAct/BioGRID) [PMID 19549727]; UBE2E1 (IntAct/BioGRID/HPRD) [PMID 11274149, 19549727]; UBE2E2 (IntAct/BioGRID/HPRD) [PMID 11274149, 19549727]; UBE2E3 (HPRD) [PMID 11274149]; UBE2H (IntAct/BioGRID) [PMID 19549727]; UBE2K (BioGRID) [PMID 19549727]; UBE2L3 (IntAct/BioGRID/HPRD) [PMID 11274149, 19549727, 33961781]; UBE2V1 (IntAct/BioGRID) [PMID 19549727]; UBE2W (IntAct/BioGRID) [PMID 19549727]; USP2 (BioGRID) [PMID 23105109]; VCP (IntAct/BioGRID/HPRD) [PMID 15189447, 25416956, 32296183].